Gene set: 17881637-Table3
Species: Homo sapiens
Database: Harmonizome dataset GeneSigDB Published Gene Signatures
Study: PMID:17881637
Link: http://genesigdb.org/genesigdb/signaturedetail.jsp?signatureId=17881637-Table3
Set type: PubMedID
Association: gene-PubMedID associations by PubMedID of publication reporting gene signature
Measurement: association by data aggregation

Genes (18):
TOP3A, CABIN1, FYB1, LILRB1, DDB2, BAX, BTG1, NSF, TXNIP, ARHGEF1, FYN, GBP2, XPC, FCGRT, ARRB2, SPAG7, TP53, LSP1
